Organism: Homo sapiens
Source: Harmonizome
Disease- or phenotype-causing gene mutations for heritable human diseases or phenotypes curated from biomedical publications

HFE ({microvascular complications of diabetes 7})
BLNK (agammaglobulinemia 4)
ALDH1A3 (microphthalmia, isolated 8)
CAMPD1 (camptodactyly 1)
LRP5 (osteoporosis-pseudoglioma syndrome)
TCTN2 (meckel syndrome 8)
PAX6 (?morning glory disc anomaly)
RPS6KA3 (coffin-lowry syndrome; OMIM mapping confirmed by DO. [SN]. (Human Disease Ontology, DOID_3783))
SEPTIN12 (spermatogenic failure 10)
TMEM240 (spinocerebellar ataxia 21)
THM (?tibial hemimelia; Tibial hemimelia is a rare congenital anomaly characterized by deficiency of the tibia with a relatively intact fibula. (Orphanet Rare Disease Ontology, Orphanet_93322))
HBA1, HBA2 (hemoglobin h disease, nondeletional)
NF2 (schwannomatosis)
MAB21L2 (microphthalmia, syndromic 14)
A4GALT (nor polyagglutination syndrome)
UMPS (orotic aciduria; A pyrimidine metabolic disorder that is characterized by an excessive secretion of orotic acid in urine. (Human Disease Ontology, DOID_0050833))
RP63 (retinitis pigmentosa 63)
NUP62 (striatonigral degeneration, infantile)
RHBDF2 (tylosis with esophageal cancer)
FLCN (pneumothorax, primary spontaneous)
PPOX (porphyria variegata)
MYH9 (may-hegglin anomaly)
HBA2 (erythrocytosis)
ADAMTSL4 (ectopia lentis et pupillae)
ABCC6 (pseudoxanthoma elasticum; An autosomal recessive disease characterized by the accumulation of deposits of calcium and other minerals in elastic fibers, which are a component of connective tissue, this can result in changes in the skin, eyes, cardiovascular system and gastrointestinal system. (Human Disease Ontology, DOID_2738))
NOP56 (spinocerebellar ataxia 36)
MYRF (nanophthalmos-1)
STK11 (peutz-jeghers syndrome; OMIM mapping confirmed by DO. [SN]. (Human Disease Ontology, DOID_3852))
SCN3B (brugada syndrome 7)
IMPG2 (retinitis pigmentosa 56)

Collection: OMIM Gene-Disease Associations
